PMC2917144__F1
Homo sapiens, Harmonizome dataset PFOCR Pathway Figure Associations 2024

Toll-like receptor signaling pathway (Pathway Figure Optical Character Recognition, )

Study: PMC2917144
Link: https://pfocr.wikipathways.org/figures/PMC2917144__F1.html
Set type: pathway
Association: protein-pathway associations extracted from figures in published literature
Measurement: association by literature curation

Genes (13):
IRAK1, IRAK4, IRF3, IRF5, MYD88, TAB1, TAB2, TAB3, TBK1, TIRAP, TLR4, TRAF6, UBE2N
